Organism: Schizosaccharomyces pombe
Source: Gene Ontology annotations
Aspect: molecular function
Evidence codes: EXP inferred from experiment; IBA biological aspect of ancestor; IEA electronic annotation; IMP mutant phenotype

Genes annotated directly (5):
- SPOM_SPBC21H7.03C: enables, IEA
- SPOM_SPBP8B7.31: enables, IBA
- pho4: enables, IMP PMID:2249257; IMP PMID:4092931; IEA
- stp1: enables, IEA
- pho1: enables, IMP PMID:1394510; EXP (happens during cellular response to phosphate starvation; occurs in extracellular region; part of organophosphate catabolic process) PMID:3005272; IMP (happens during cellular response to phosphate starvation) PMID:4092931; IEA

GO term: acid phosphatase activity
Catalysis of the reaction: an orthophosphoric monoester + H2O = an alcohol + phosphate, with an acid pH optimum.
Identifier: GO:0003993
Parent terms: is a phosphatase activity
